Organism: Homo sapiens
Source: ChEA3 tissue library, pancreas
Content: genes co-expressed with the factor in samples of this tissue

Co-expressed genes (300):
SUZ12, NBN, OTUD6B, EPB41L2, DTWD2, ALKBH8, DDX43, ASCC1, HES7, POLR1E, ESX1, H3P4, FAM220A, HOXC10, CCP110, KCNQ5, RP11-145E5.5, CBL, RPSAP65, FOXO1B, ZFP69, CA8, TFAP2C, DLX3, ZNF595,
RP11-420K14.6, ZNF107, OSTM1, ZNF92, HMX3, TMEM26, TIMM50, TRPS1, PRR35, CHIC1, AKT2, PABIR2, SHLD2, RP1-302G2.5, MED29, STPG2, KPNB1, RP11-561N12.5, ZNF436, CHORDC1, RP11-126O22.1, RP11-432N13.2, AC092835.2, PITX3, NIFKP6,
ICE1, KIF25, SUPT5H, TRDMT1, B4GALT6, ARHGAP29, CDC7, GUF1, AC007318.5, ZNF239, ZNF680, CDK5RAP2, H2BP1, OTULIN, TAS1R1, RAB6A, CRYAA, ITPRIPL1, RP11-30L15.4, DNAJC13, RP11-255H23.2, RPL29P33, RP11-117N2.2, RP11-126O22.10, RP11-62E14.2,
EMILIN3, HMX2, SNX27, WDR17, TBX1, ZNF43, PERP, RP11-496I2.8, ZNHIT6, CEP85, SIRT1, OR8B7P, PAF1, THAP12P9, UTP20, RP11-126O22.8, TUBBP10, CTD-2116N17.1, ZNF355P, MIR1915HG, LLNLR-304A6.2, FRMD5, RP11-562I5.2, EFCAB10, USP37,
HOXC12, ST13P20, RP11-12J10.3, OR1F1, ZNF569, MSTN, ZNF737, CEND1, KHSRPP1, HLTF, OSGIN2, DCLRE1A, STYX, EIF3J, RP1-85D24.1, GPATCH11, UMAD1, ACTG1P19, TLK1P1, LTV1, PDSS2, FAT1, HSP90B3P, RP11-126O22.11, NCOA2,
TEX15, BARX1, DDIAS, HIGD1AP14, NIPA1, RP11-564D11.3, RP11-686D22.3, RP11-340I6.5, RP11-160A9.3, LRFN1, THAP10, CRYBG3, RP3-509I19.1, MAP7D3, MTND4P26, RP11-432B6.3, RPL7P50, TRIM59, ST13P18, NF2, FAM43B, PDE7B, ZBTB5, RP11-680E19.1, FBXO17,
RBM24, QKI, RP11-446E9.1, TPX2, MICB, RP11-629O4.1, RP11-535M15.2, EEF1A1P5, FCF1P2, DLX2, ZNF728, ZNF208, SMURF2P1, NXT2, RP11-126O22.2, KLHL14, RAB23, USPL1, PAQR3, MYBL1, RP5-1021I20.4, PRAME, ZNF679, FSCN1, ADHFE1,
DSCR8, SBNO1, RDX, RP11-129H15.4, RP11-494O16.3, MTNAP1, RP11-126O22.3, VAX1, HOXC11, HTR1B, SATB2, GNG13, TUBGCP3, CD109, KLHL5, CROCCP5, FIGN, PPP6R3, QNG1, RAPGEF6, INTS4, FKBP1A, PCDH9, RHOH, AC078899.3,
SMC6, NAP1L4, RP11-126O22.7, ANLN, LRRC8C, ST13P16, RP3-399J4.1, TNNT1, YWHAZP4, TRIM6, METTL15P1, NUS1P1, RP11-173A6.2, ACSM6, ZNF678, ZNF727, ATAD2, PPP1CC, CENPI, DBF4P1, RNF217, CCDC87, CSH2, BIRC2, C6orf163,
INTS7, ST13P4, AMMECR1L, ZNF780B, ST13P5, RNF169, ZNF676, CTB-50E14.5, RP11-126O22.9, FAM81A, CLDN20, OOEP, ZNF729, RAP1AP, CEP20, RP11-561N12.2, RRN3, MSL3B, SPAG9, RP1-281H8.3, CCSAP, RP3-355L5.3, RP11-345I18.4, GALNT7, RPS27AP2,
HNRNPF, BTBD10P1, KLHL2P1, TEKT3, BRI3BPP1, TMEM14EP, COIL, RPL23AP50, RP11-365D23.4, CUL5, METTL15P3, SAMD4B, SLC10A4, SLC2A3P4, RP4-792G4.3, RP11-760D2.4, DNA2, AFG1L, HMGB3P14, ARL13B, TMEM156, RP6-22P16.1, ZBTB24, OR10AE1P, ZNF736P6Y,
RP1-319M7.2, FIGNL1, RP4-607J2.1, SLC25A15P2, ZIC2, SPHAR, RP11-57B24.2, ZNF735, LARP1P1, GPR63, RP11-361A23.2, PIGPP2, RP11-791G16.4, CTD-2571L23.9, RP11-293D9.2, RP5-1053E7.3, CTD-2119L1.1, GPATCH11P1, RP11-32B5.2, RPL7AP10, RP11-162I7.2, VPS8, ZNF736P5Y, RP11-1082L8.1, RP11-101E19.8

Transcription factor: ZNF860 (zinc finger protein 860)
